Synaptic term: synapse (part 1 of 2)
Species: Homo sapiens
Database: SynGO expert annotations, shown on human orthologs
Identifier: GO:0045202
Child terms with annotated genes: synaptic membrane (26); presynapse (696); synaptic cleft (22); postsynapse (918); extrasynaptic space (7)
Further genes annotated only to more specific terms: 1196

Genes annotated directly (291):
- ABLIM3: (Intact tissue, Antibody, Wide-field fluorescence) PMID 20709423
- ACTBL2: (Intact tissue, none of the above, Mass-spectrometry, Biochemical fractionation) PMID 24413018
- ACTC1: (Intact tissue, none of the above, Mass-spectrometry, Biochemical fractionation) PMID 24413018
- ACTN1: (Cultured neurons, Antibody, Confocal) PMID 12223541
- ADD1: (Cultured neurons, Genetic transformation, Confocal, Mass-spectrometry) PMID 34269176
- ADGRB2: (Cultured neurons, Antibody, Confocal) PMID 31171447
- ADORA2B: (Intact tissue, Antibody, Wide-field fluorescence) PMID 25704806
- ADORA3: (Intact tissue, Antibody, Confocal) PMID 24754634
- AGRN: (Intact tissue, none of the above, Mass-spectrometry, Biochemical fractionation) PMID 16635246
- AKR1A1: (Intact tissue, none of the above, Mass-spectrometry, Biochemical fractionation) PMID 16635246
- AP1G2: (Intact tissue, Antibody, Biochemical fractionation, Western blot) PMID 28372831
- AP1M1: (Intact tissue, none of the above, Mass-spectrometry, Biochemical fractionation) PMID 30315172
- AP2A2: (Intact tissue, Antibody, Electron Microscopy) PMID 8682861
- AP2B1 (adaptor related protein complex 2 subunit beta 1): (Intact tissue, none of the above, Mass-spectrometry, Biochemical fractionation) PMID 25211037
- AP2M1: (Intact tissue, none of the above, Mass-spectrometry, Biochemical fractionation) PMID 25211037
- AP2S1: (Intact tissue, none of the above, Mass-spectrometry, Biochemical fractionation) PMID 25211037
- APOA4: (Intact tissue, Antibody, Mass-spectrometry, Biochemical fractionation) PMID 15169875
- ARFGAP1: (Intact tissue, Antibody, Western blot, Biochemical fractionation) PMID 22423108
- ARHGDIA: (Intact tissue, none of the above, Mass-spectrometry, Biochemical fractionation) PMID 24876496
- ARPC1A: (Cultured neurons, Over-expression, Confocal) PMID 31171447
- ARPC2: (Intact tissue, none of the above, Mass-spectrometry, Biochemical fractionation) PMID 24413018
- ARPC5L: (Intact tissue, none of the above, Mass-spectrometry, Biochemical fractionation) PMID 24413018
- ATG16L1: (Cultured neurons, Antibody, Confocal, Wide-field fluorescence) PMID 28231469
- ATG5 (autophagy related 5): (Cultured neurons, Antibody, Confocal, Wide-field fluorescence) PMID 28231469
- ATP8A1: (Intact tissue, Antibody, Electron Microscopy) PMID 27287255
- AXIN1: (Cultured neurons, Antibody, Confocal) PMID 15228590
- BCAS1 (brain enriched myelin associated protein 1): (Intact tissue, Antibody, Western blot, Biochemical fractionation) PMID 12427555
- BIN1: (Intact tissue, none of the above, Mass-spectrometry, Biochemical fractionation) PMID 24534009
- BRINP1: (Cultured neurons, Antibody, Confocal) PMID 31171447
- CALB2: (Intact tissue, Antibody, Western blot, Biochemical fractionation, Radioimmunoassay) PMID 7790883
- CAPRIN1: (Intact tissue, none of the above, Mass-spectrometry, Biochemical fractionation) PMID 16452087
- CC2D1A: (Intact tissue, Genetic transformation, Antibody, Western blot, Biochemical fractionation, Electrophysiology) PMID 30992372
- CDH10 (cadherin 10): (Cultured neurons, Over-expression, Confocal) PMID 28957665
- CDH11: (Cultured neurons, Antibody, Wide-field fluorescence) PMID 10860580
- CDH13: (Cultured neurons, Antibody, Confocal) PMID 26460479
- CDH23: (Intact tissue, Antibody, Confocal, Wide-field fluorescence) PMID 19756182
- CDH6: (Cultured neurons, Over-expression, Confocal) PMID 28957665
- CDH9 (cadherin 9): (Cultured neurons, Over-expression, Confocal) PMID 28957665
- CLU: (Intact tissue, none of the above, Mass-spectrometry, Biochemical fractionation) PMID 16452087
- CNNM2: (Cultured neurons, Antibody, Confocal) PMID 31171447
- CNTN1: (Cultured neurons, Antibody, Confocal) PMID 31171447
- CORO1A: (Cultured neurons, Antibody, Confocal) PMID 24667537
- CORO1B: (Cultured neurons, Antibody, Confocal) PMID 31171447
- CPNE4: (Cultured neurons, Antibody, Confocal) PMID 31171447
- CPNE7: (Intact tissue, Antibody, none of the above, Mass-spectrometry, Microscopy) PMID 35660742
- CRELD1: (Cultured neurons, Antibody, Genetic transformation, Confocal) PMID 31171447
- CYFIP2: (Cultured neurons, Genetic transformation, Confocal, Mass-spectrometry) PMID 34269176; (Intact tissue, Antibody, Western blot, Biochemical fractionation) PMID 11438699
- DAAM1: (Cultured neurons, Antibody, Confocal) PMID 18832009
- DAB1: (Intact tissue, Antibody, Confocal) PMID 24068831
- DMTN: (Cultured neurons, Genetic transformation, Confocal, Mass-spectrometry) PMID 34269176
- DPP6: (Cultured neurons, Antibody, Confocal) PMID 23912628
- DPYSL3: (Intact tissue, Antibody, Mass-spectrometry, Biochemical fractionation) PMID 15169875
- DPYSL5: (Cultured neurons, Antibody, Genetic transformation, Confocal) PMID 31171447
- DVL3: (Intact tissue, Antibody, Confocal) PMID 16501258
- EEF1A2: (Intact tissue, none of the above, Mass-spectrometry, Biochemical fractionation) PMID 16452087
- EEF1D: (Intact tissue, none of the above, Mass-spectrometry, Biochemical fractionation) PMID 18056256
- EEF2: (Intact tissue, none of the above, Mass-spectrometry, Biochemical fractionation) PMID 16452087
- EIF1AX (eukaryotic translation initiation factor 1A X-linked): (Intact tissue, none of the above, Mass-spectrometry, Biochemical fractionation) PMID 25211037
- EIF1AY: (Intact tissue, none of the above, Mass-spectrometry, Biochemical fractionation) PMID 25211037
- EIF2S1 (eukaryotic translation initiation factor 2 subunit alpha): (Intact tissue, none of the above, Mass-spectrometry, Biochemical fractionation) PMID 16452087; (Intact tissue, none of the above, Mass-spectrometry, Biochemical fractionation) PMID 25211037
- EIF2S2: (Intact tissue, none of the above, Mass-spectrometry, Biochemical fractionation) PMID 25211037
- EIF2S3: (Intact tissue, none of the above, Mass-spectrometry, Biochemical fractionation) PMID 25211037
- EIF3B (eukaryotic translation initiation factor 3 subunit B): (Intact tissue, none of the above, Mass-spectrometry, Biochemical fractionation) PMID 25211037; (Intact tissue, none of the above, Mass-spectrometry, Biochemical fractionation) PMID 16452087
- EIF3D: (Intact tissue, none of the above, Mass-spectrometry, Biochemical fractionation) PMID 25211037
- EIF3F: (Intact tissue, none of the above, Mass-spectrometry, Biochemical fractionation) PMID 25211037
- EIF3I: (Intact tissue, none of the above, Mass-spectrometry, Biochemical fractionation) PMID 25211037
- EIF3L: (Intact tissue, none of the above, Mass-spectrometry, Biochemical fractionation) PMID 25211037
- EIF4G3: (Intact tissue, none of the above, Mass-spectrometry, Biochemical fractionation) PMID 25211037
- EIF5: (Intact tissue, none of the above, Mass-spectrometry, Biochemical fractionation) PMID 25211037
- EIF5A: (Intact tissue, none of the above, Mass-spectrometry, Biochemical fractionation) PMID 25211037; (Intact tissue, none of the above, Mass-spectrometry, Biochemical fractionation) PMID 14532281
- EIF5B (eukaryotic translation initiation factor 5B): (Intact tissue, none of the above, Mass-spectrometry, Biochemical fractionation) PMID 25211037
- EIF6: (Intact tissue, none of the above, Mass-spectrometry, Biochemical fractionation) PMID 25211037
- ELAVL2: (Intact tissue, none of the above, Mass-spectrometry, Biochemical fractionation) PMID 28252024
- ELMOD1 (ELMO domain containing 1): (Cultured neurons, Antibody, Confocal) PMID 31171447
- EPS15: (Cultured neurons, Antibody, Confocal) PMID 25023288
- FAM171B: (Cultured neurons, Genetic transformation, Confocal, Mass-spectrometry) PMID 34269176
- FBXL20: (Intact tissue, Cultured neurons, Antibody, Confocal, Western blot, Biochemical fractionation) PMID 17803915
- FCHO2: (Intact tissue, Cultured neurons, Over-expression, RNAi / shRNA, IP + WB/MSMS, Confocal) PMID 20448150
- FGA: (Intact tissue, none of the above, Mass-spectrometry, Biochemical fractionation) PMID 16452087
- FGB (fibrinogen beta chain): (Intact tissue, none of the above, Mass-spectrometry, Biochemical fractionation) PMID 16452087
- FGG: (Intact tissue, none of the above, Mass-spectrometry, Biochemical fractionation) PMID 16452087
- FKBP1A (FKBP prolyl isomerase 1A): (Intact tissue, none of the above, Mass-spectrometry, Biochemical fractionation) PMID 24534009
- FLOT1: (Cultured neurons, Antibody, Confocal) PMID 20669324
- FLOT2 (flotillin 2): (Intact tissue, Antibody, Western blot, Mass-spectrometry, Biochemical fractionation) PMID 21797867
- FUBP1: (Intact tissue, none of the above, Mass-spectrometry, Biochemical fractionation) PMID 16452087
- FZD4 (frizzled class receptor 4): (Intact tissue, Antibody, Confocal) PMID 16501258
- FZD5: (Intact tissue, Cultured neurons, Antibody, Confocal, Western blot, Biochemical fractionation) PMID 20530549
- GABRA3: (Intact tissue, Antibody, Confocal) PMID 22539847
- GDI2: (Intact tissue, none of the above, Mass-spectrometry, Biochemical fractionation) PMID 24876496
- GNAZ: (Intact tissue, Antibody, RNAi / shRNA, Western blot, Biochemical fractionation, IP + WB/MSMS) PMID 19446022
- GNB1: (Intact tissue, Antibody, Antagonist / agonist, Mass-spectrometry) PMID 34932372
- GNB2: (Intact tissue, Antibody, Antagonist / agonist, Mass-spectrometry) PMID 34932372
- GNB4: (Intact tissue, Antibody, Antagonist / agonist, Mass-spectrometry) PMID 34932372
- GNB5: (Intact tissue, Antibody, Antagonist / agonist, Mass-spectrometry) PMID 34932372
- GNG12 (G protein subunit gamma 12): (Intact tissue, Antibody, Antagonist / agonist, Mass-spectrometry) PMID 34932372
- GNG13: (Intact tissue, Antibody, Antagonist / agonist, Mass-spectrometry) PMID 34932372
- GNG2: (Intact tissue, Antibody, Antagonist / agonist, Mass-spectrometry) PMID 34932372
- GNG3: (Intact tissue, Antibody, Antagonist / agonist, Mass-spectrometry) PMID 34932372
- GNG4: (Intact tissue, Antibody, Antagonist / agonist, Mass-spectrometry) PMID 34932372
- GNG7: (Intact tissue, Antibody, Antagonist / agonist, Mass-spectrometry) PMID 34932372
- GPC1: (Intact tissue, none of the above, Mass-spectrometry, Biochemical fractionation) PMID 16452087
- GPC4: (Intact tissue, none of the above, Mass-spectrometry, Biochemical fractionation) PMID 16452087
- GPC6 (glypican 6): (Intact tissue, none of the above, Mass-spectrometry, Biochemical fractionation) PMID 16452087
- GRN: (Cultured neurons, Antibody, Confocal) PMID 24046442
- HABP4: (Intact tissue, none of the above, Mass-spectrometry, Biochemical fractionation) PMID 25211037
- HAPLN1 (hyaluronan and proteoglycan link protein 1): (Intact tissue, none of the above, Mass-spectrometry, Biochemical fractionation) PMID 24534009
- HNRNPA0: (Intact tissue, none of the above, Mass-spectrometry, Biochemical fractionation) PMID 25211037
- HNRNPA1: (Intact tissue, none of the above, Mass-spectrometry, Biochemical fractionation) PMID 25211037
- HNRNPD: (Intact tissue, none of the above, Mass-spectrometry, Biochemical fractionation) PMID 16452087
- HNRNPDL: (Intact tissue, none of the above, Mass-spectrometry, Biochemical fractionation) PMID 25211037
- HNRNPF: (Intact tissue, none of the above, Mass-spectrometry, Biochemical fractionation) PMID 25211037
- HNRNPL: (Intact tissue, none of the above, Mass-spectrometry, Biochemical fractionation) PMID 25211037
- HNRNPLL: (Intact tissue, none of the above, Mass-spectrometry, Biochemical fractionation) PMID 25211037
- HNRNPM: (Intact tissue, none of the above, Mass-spectrometry, Biochemical fractionation) PMID 25211037
- HNRNPUL1: (Intact tissue, none of the above, Mass-spectrometry, Biochemical fractionation) PMID 25211037
- HNRNPUL2: (Intact tissue, none of the above, Mass-spectrometry, Biochemical fractionation) PMID 25211037
- IL1RAP: (Cultured neurons, Over-expression, Confocal) PMID 22357843
- LIN7A: (Intact tissue, Antibody, Western blot, Biochemical fractionation) PMID 10341223
- LIN7C: (Cultured neurons, Antibody, Confocal) PMID 16186258; (Cultured neurons, Antibody, Confocal) PMID 10362251
- LRP4: (Intact tissue, Antibody, Biochemical fractionation, Western blot) PMID 25407677
- LRRTM4: (Intact tissue, Antibody, Confocal, Microscopy) PMID 31974009
- MADD: (Intact tissue, Cultured neurons, Antibody, Confocal, Western blot, Biochemical fractionation) PMID 9852129
- MAGI3: (Intact tissue, Antibody, Confocal) PMID 20219992
- MAP1LC3A: (Intact tissue, none of the above, Mass-spectrometry, Biochemical fractionation) PMID 21797867; (Cultured neurons, Antibody, Confocal, Western blot) PMID 15095872
- MLF2: (Cultured neurons, Antibody, Confocal) PMID 31171447
- MYLK: (Cultured neurons, Antibody, Confocal) PMID 17093082
- NAPG: (Intact tissue, Antibody, Western blot, Biochemical fractionation) PMID 11718992
- NCAN: (Intact tissue, none of the above, Mass-spectrometry, Biochemical fractionation) PMID 16507876
- NPTX2: (Intact tissue, Cultured neurons, Antibody, Confocal, Biochemical fractionation, Western blot) PMID 33628204
- NRG3: (Intact tissue, Over-expression, Antibody, Confocal) PMID 33320083
- NTN1: (Cultured neurons, Antibody, Confocal) PMID 24174661
- NUDT3: (Cultured neurons, Antibody, Confocal) PMID 31171447
- NUFIP1: (Intact tissue, Antibody, Electron Microscopy, Western blot, Biochemical fractionation) PMID 12941608
- NWD2: (Cultured neurons, Genetic transformation, Confocal, Mass-spectrometry) PMID 34269176
- NXPH4: (Cultured neurons, Over-expression, Western blot, Biochemical fractionation, IP + WB/MSMS) PMID 31524598
- OGT: (Cultured neurons, Cell-free system, Antibody, Confocal, Western blot, Biochemical fractionation) PMID 28143929
- PABPC1: (Intact tissue, Antibody, Mass-spectrometry) PMID 28252024; (Intact tissue, none of the above, Mass-spectrometry, Biochemical fractionation) PMID 16452087
- PAK5 (p21 (RAC1) activated kinase 5): (Intact tissue, Antibody, Western blot, Biochemical fractionation) PMID 24474471
- PCDH8: (Cultured neurons, Antibody, Confocal) PMID 10383464
- PDE10A: (Cultured neurons, Antibody, Confocal) PMID 31171447
- PGRMC2: (Cultured neurons, Antibody, RNAi / shRNA, Confocal) PMID 31171447
- PHB1: (Cultured neurons, Antibody, Confocal) PMID 18504422
- PLCXD3: (Intact tissue, none of the above, Mass-spectrometry, Biochemical fractionation) PMID 24413018
- PLD1: (Intact tissue, Antibody, Western blot, Biochemical fractionation) PMID 11752468
- PLXNA1: (Cultured neurons, Antibody, Confocal) PMID 31171447
- PPA2: (Intact tissue, none of the above, Mass-spectrometry, Biochemical fractionation) PMID 25211037
- PPFIA2: (Cultured neurons, Antibody, Confocal) PMID 21618221
- PPFIA3: (Cultured neurons, Antibody, Confocal) PMID 21618221
- PPFIA4 (PPFI scaffold protein A4): (Cultured neurons, Antibody, Confocal) PMID 21618221
- PPM1H: (Intact tissue, none of the above, Mass-spectrometry, Biochemical fractionation) PMID 24413018
- PPP2CA: (Intact tissue, Antibody, Western blot, Biochemical fractionation) PMID 16420440
- PPP2R1A: (Intact tissue, none of the above, Mass-spectrometry, Biochemical fractionation) PMID 16452087; (Intact tissue, none of the above, Mass-spectrometry, Biochemical fractionation) PMID 24413018
- PPP2R1B: (Intact tissue, none of the above, Mass-spectrometry, Biochemical fractionation) PMID 24413018
- PPP2R2A: (Intact tissue, Antibody, Mass-spectrometry, Biochemical fractionation) PMID 24413018
